Organism: Homo sapiens
Source: miEAA, NPInter mature

microRNAs (10):
- hsa-miR-376a-3p
- hsa-miR-370-3p
- hsa-miR-1234-3p
- hsa-miR-6504-5p
- hsa-miR-412-3p
- hsa-miR-192-3p
- hsa-miR-455-3p
- hsa-miR-3064-5p
- hsa-miR-215-5p
- hsa-miR-376b-3p

microRNA set: ATG2A
